# mammary gland alveolus development

Organism: Canis lupus familiaris
Source: Gene Ontology annotations
Aspect: biological process
Evidence codes: IEA electronic annotation

The progression of the mammary gland alveolus over time, from its formation to its mature state. The mammary gland alveolus is a sac-like structure that is found in the mature gland.

Genes annotated directly (3):
- ID2 (inhibitor of DNA binding 2): involved in, IEA
- ERBB4 (erb-b2 receptor tyrosine kinase 4): involved in, IEA
- TNFRSF11A (TNF receptor superfamily member 11a): involved in, IEA

Further genes annotated to more specific terms (1):
FOXB1

Identifier: GO:0060749
Parent terms: is a animal gross anatomical part developmental process; part of mammary gland lobule development
Child terms with annotated genes: epithelial cell differentiation involved in mammary gland alveolus development (2)
